Organism: Homo sapiens
Source: Human Phenotype Ontology gene annotations

Genes with this phenotype in their diseases (103):
- AKT1 (AKT serine/threonine kinase 1): Proteus syndrome (ORPHA:744, occasional)
- ANAPC1 (anaphase promoting complex subunit 1): Rothmund-Thomson syndrome type 1 (ORPHA:221008, occasional)
- APC (APC regulator of Wnt signaling pathway): Cenani-Lenz syndrome (ORPHA:3258, occasional)
- ARVCF (ARVCF delta catenin family member): 22q11.2 deletion syndrome (ORPHA:567, occasional)
- ATR (ATR checkpoint kinase): Seckel syndrome (ORPHA:808, frequent)
- ATRIP (ATR interacting protein): Seckel syndrome (ORPHA:808, frequent)
- BAZ1B (bromodomain adjacent to zinc finger domain 1B): Williams syndrome (ORPHA:904, frequent)
- BUD23 (BUD23 rRNA methyltransferase and ribosome maturation factor): Williams syndrome (ORPHA:904, frequent)
- CCDC8 (coiled-coil domain containing 8 subunit of 3M complex): 3M syndrome (ORPHA:2616, frequent)
- CENPE (centromere protein E): Seckel syndrome (ORPHA:808, frequent)
- CEP152 (centrosomal protein 152): Seckel syndrome (ORPHA:808, frequent)
- CEP295 (centrosomal protein 295): Seckel syndrome (ORPHA:808, frequent)
- CEP63 (centrosomal protein 63): Seckel syndrome (ORPHA:808, frequent)
- CLDN1 (claudin 1): Neonatal ichthyosis-sclerosing cholangitis syndrome (ORPHA:59303, occasional)
- CLEC7A (C-type lectin domain containing 7A): Chronic mucocutaneous candidiasis (ORPHA:1334, occasional)
- CLIP2 (CAP-Gly domain containing linker protein 2): Williams syndrome (ORPHA:904, frequent)
- CNNM4 (cyclin and CBS domain divalent metal cation transport mediator 4): Jalili syndrome (ORPHA:1873, very frequent)
- COMT (catechol-O-methyltransferase): 22q11.2 deletion syndrome (ORPHA:567, occasional)
- COX7B (cytochrome c oxidase subunit 7B): Microphthalmia with linear skin defects syndrome (ORPHA:2556, occasional)
- CPAP (centrosome assembly and centriole elongation protein): Seckel syndrome (ORPHA:808, frequent)
- CRTAP (cartilage associated protein): Cole-Carpenter syndrome (ORPHA:2050, frequent)
- CUL7 (cullin 7): 3M syndrome (ORPHA:2616, frequent)
- DHCR7 (7-dehydrocholesterol reductase): Smith-Lemli-Opitz syndrome (ORPHA:818, occasional)
- DNA2 (DNA replication helicase/nuclease 2): Seckel syndrome (ORPHA:808, frequent)
- DNAJC30 (DnaJ heat shock protein family (Hsp40) member C30): Williams syndrome (ORPHA:904, frequent)
- EIF4H (eukaryotic translation initiation factor 4H): Williams syndrome (ORPHA:904, frequent)
- ELMO2 (engulfment and cell motility 2): Ramon syndrome (ORPHA:3019, occasional)
- ELN (elastin): Williams syndrome (ORPHA:904, frequent)
- FAM20A (FAM20A golgi associated secretory pathway pseudokinase): Enamel-renal syndrome (ORPHA:1031, very frequent)
- FERMT1 (FERM domain containing kindlin 1): Kindler epidermolysis bullosa (ORPHA:2908, frequent)
- FGF10 (fibroblast growth factor 10): Lacrimoauriculodentodigital syndrome (ORPHA:2363, frequent)
- FGF3 (fibroblast growth factor 3): Otodental syndrome (ORPHA:2791, frequent)
- FGFR2 (fibroblast growth factor receptor 2): Lacrimoauriculodentodigital syndrome (ORPHA:2363, frequent)
- FGFR3 (fibroblast growth factor receptor 3): Lacrimoauriculodentodigital syndrome (ORPHA:2363, frequent)
- FKBP6 (FKBP prolyl isomerase family member 6 (inactive)): Williams syndrome (ORPHA:904, frequent)
- GJA1 (gap junction protein alpha 1): Oculodentodigital dysplasia (ORPHA:2710, very frequent)
- GP1BB (glycoprotein Ib platelet subunit beta): 22q11.2 deletion syndrome (ORPHA:567, occasional)
- GTF2I (general transcription factor IIi): Williams syndrome (ORPHA:904, frequent)
- GTF2IRD1 (GTF2I repeat domain containing 1): Williams syndrome (ORPHA:904, frequent)
- GTF2IRD2 (GTF2I repeat domain containing 2): Williams syndrome (ORPHA:904, frequent)
- HCCS (holocytochrome c synthase): Microphthalmia with linear skin defects syndrome (ORPHA:2556, occasional)
- HIRA (histone cell cycle regulator): 22q11.2 deletion syndrome (ORPHA:567, occasional)
- HRAS (HRas proto-oncogene, GTPase): Costello syndrome (ORPHA:3071, frequent)
- IFT122 (intraflagellar transport 122): Cranioectodermal dysplasia (ORPHA:1515, occasional)
- IFT43 (intraflagellar transport 43): Cranioectodermal dysplasia (ORPHA:1515, occasional)
- IFT52 (intraflagellar transport 52): Cranioectodermal dysplasia (ORPHA:1515, occasional)
- IL17F (interleukin 17F): Chronic mucocutaneous candidiasis (ORPHA:1334, occasional)
- IL17RA (interleukin 17 receptor A): Chronic mucocutaneous candidiasis (ORPHA:1334, occasional)
- IL17RC (interleukin 17 receptor C): Chronic mucocutaneous candidiasis (ORPHA:1334, occasional)
- JMJD1C (jumonji domain containing 1C): 22q11.2 deletion syndrome (ORPHA:567, occasional)
- LIMK1 (LIM domain kinase 1): Williams syndrome (ORPHA:904, frequent)
- LONP1 (lon peptidase 1, mitochondrial): CODAS syndrome (ORPHA:1458, very frequent)
- LRP4 (LDL receptor related protein 4): Cenani-Lenz syndrome (ORPHA:3258, occasional)
- MBTPS2 (membrane bound transcription factor peptidase, site 2): Ichthyosis follicularis-alopecia-photophobia syndrome (ORPHA:2273, occasional)
- METTL27 (methyltransferase like 27): Williams syndrome (ORPHA:904, frequent)
- NCF1 (neutrophil cytosolic factor 1): Williams syndrome (ORPHA:904, frequent)
- NDUFB11 (NADH:ubiquinone oxidoreductase subunit B11): Microphthalmia with linear skin defects syndrome (ORPHA:2556, occasional)
- NECTIN1 (nectin cell adhesion molecule 1): Cleft lip/palate-ectodermal dysplasia syndrome (ORPHA:3253, occasional)
- NF1 (neurofibromin 1): 17q11.2 microduplication syndrome (ORPHA:139474, frequent)
- NIN (ninein): Seckel syndrome (ORPHA:808, frequent)
- NSMCE2 (NSE2 SUMO ligase component of SMC5/6 complex): Seckel syndrome (ORPHA:808, frequent)
- NUP85 (nucleoporin 85): Seckel syndrome (ORPHA:808, frequent)
- OBSL1 (obscurin like cytoskeletal adaptor 1): 3M syndrome (ORPHA:2616, frequent)
- OCRL (OCRL inositol polyphosphate-5-phosphatase): Oculocerebrorenal syndrome of Lowe (ORPHA:534, occasional)
- OFD1 (OFD1 centriole and centriolar satellite protein): Orofaciodigital syndrome type 1 (ORPHA:2750, occasional)
- P4HB (prolyl 4-hydroxylase subunit beta): Cole-Carpenter syndrome (ORPHA:2050, frequent)
- PCNT (pericentrin): Seckel syndrome (ORPHA:808, frequent)
- PDE4D (phosphodiesterase 4D): PDE4D haploinsufficiency syndrome (ORPHA:439822, occasional)
- PEX1 (peroxisomal biogenesis factor 1): Deafness-enamel hypoplasia-nail defects syndrome (ORPHA:3220, very frequent)
- PEX6 (peroxisomal biogenesis factor 6): Deafness-enamel hypoplasia-nail defects syndrome (ORPHA:3220, very frequent)
- PIK3R1 (phosphoinositide-3-kinase regulatory subunit 1): SHORT syndrome (ORPHA:3163, frequent)
- PLEC (plectin): Epidermolysis bullosa simplex with muscular dystrophy (ORPHA:257, frequent)
- PLK4 (polo like kinase 4): Seckel syndrome (ORPHA:808, frequent)
- POLR1B (RNA polymerase I subunit B): Treacher-Collins syndrome (ORPHA:861, occasional)
- POLR1C (RNA polymerase I and III subunit C): Treacher-Collins syndrome (ORPHA:861, occasional)
- POLR1D (RNA polymerase I and III subunit D): Treacher-Collins syndrome (ORPHA:861, occasional)
- PTDSS1 (phosphatidylserine synthase 1): Lenz-Majewski hyperostotic dysplasia (ORPHA:2658, very frequent)
- RBBP8 (RB binding protein 8, endonuclease): Seckel syndrome (ORPHA:808, frequent)
- RECQL4 (RecQ like helicase 4): Rothmund-Thomson syndrome type 2 (ORPHA:221016, occasional)
- RFC2 (replication factor C subunit 2): Williams syndrome (ORPHA:904, frequent)
- RNU12 (RNA, U12 small nuclear): Craniosynostosis-anal anomalies-porokeratosis syndrome (ORPHA:85199, very frequent)
- ROGDI (rogdi atypical leucine zipper): Amelocerebrohypohidrotic syndrome (ORPHA:1946, very frequent)
- RREB1 (ras responsive element binding protein 1): 22q11.2 deletion syndrome (ORPHA:567, occasional)
- RUNX2 (RUNX family transcription factor 2): Cleidocranial dysplasia (ORPHA:1452, very frequent)
- SEC24C (SEC24 homolog C, COPII component): 22q11.2 deletion syndrome (ORPHA:567, occasional)
- SEC24D (SEC24 homolog D, COPII component): Cole-Carpenter syndrome (ORPHA:2050, frequent)
- SLC13A5 (solute carrier family 13 member 5): Amelocerebrohypohidrotic syndrome (ORPHA:1946, very frequent)
- SLC29A3 (solute carrier family 29 member 3): Dysosteosclerosis (ORPHA:1782, very frequent)
- STX1A (syntaxin 1A): Williams syndrome (ORPHA:904, frequent)
- TBCE (tubulin folding cofactor E): Sanjad-Sakati syndrome (ORPHA:2323, frequent)
- TBL2 (transducin beta like 2): Williams syndrome (ORPHA:904, frequent)
- TBX1 (T-box transcription factor 1): 22q11.2 deletion syndrome (ORPHA:567, occasional)
- TCIRG1 (T cell immune regulator 1, ATPase H+ transporting V0 subunit a3): Dysosteosclerosis (ORPHA:1782, very frequent)
- TCOF1 (treacle ribosome biogenesis factor 1): Treacher-Collins syndrome (ORPHA:861, occasional)
- TMEM270 (transmembrane protein 270): Williams syndrome (ORPHA:904, frequent)
- TNFRSF11A (TNF receptor superfamily member 11a): Dysosteosclerosis (ORPHA:1782, very frequent)
- TP63 (tumor protein p63): EEC syndrome (ORPHA:1896, very frequent)
- TRAF3IP2 (TRAF3 interacting protein 2): Chronic mucocutaneous candidiasis (ORPHA:1334, occasional)
- TRAIP (TRAF interacting protein): Seckel syndrome (ORPHA:808, frequent)
- UFD1 (ubiquitin recognition factor in ER associated degradation 1): 22q11.2 deletion syndrome (ORPHA:567, occasional)
- VPS37D (VPS37D subunit of ESCRT-I): Williams syndrome (ORPHA:904, frequent)
- WDR19 (WD repeat domain 19): Cranioectodermal dysplasia (ORPHA:1515, occasional)
- WDR35 (WD repeat domain 35): Cranioectodermal dysplasia (ORPHA:1515, occasional)

Genes in whose patients this phenotype was looked for and not seen (1):
- LRP6 : autosomal dominant osteopetrosis 4 (OMIM:621449, 0/1)

Further genes annotated to more specific terms (115):
AARS1, AIRE, ALDH3A2, AMBN, AMELX, AMTN, C1R, C1S, CARS1, CHD3, CLDN16, CLDN19, COG6, COL17A1, COL7A1, CREBBP, CTBP1, CTSK, CYP27B1, CYP2R1, DBR1, DDX59, DIAPH1, DLX3, DNAJC21,
DSPP, EDA, EDARADD, ENAM, EP300, ERCC1, ERCC2, ERCC3, ERCC4, ERCC6, ERCC8, FAM20C, FBXO28, FGFR1, FLNB, FOSL2, GALNS, GALNT3, GLB1, GNAS, GNB2, GPR68, GREM2, GRHL2, GTF2E2,
GTF2H5, HLA-DQA1, HLA-DQB1, IFNG, IRF6, IRX5, ITGA6, ITGB4, ITGB6, KCNJ2, KLK4, KRT14, KRT5, LAMA3, LAMB3, LAMC2, LMX1B, LRP6, LTBP3, MMP1, MMP20, MPLKIP, MSX1, MYH3, NECTIN4,
NSD1, NUP133, ODAPH, ORAI1, PAK2, PAX9, PGAP1, PHEX, PIK3C2A, POLD3, PORCN, PTBP1, RAD21, RELT, RHOA, RNF113A, SACK1H, SATB1, SCUBE3, SLC10A7, SLC24A4, SLC35A2, SMARCA2, SMARCD2, SMOC2,
SP6, STIM1, STX16, SUMO1, TARS1, TGFA, TMEM165, TRIM37, TSC1, TSC2, TTC7A, VDR, WDR72, WNT10A, WNT10B

Phenotype: Abnormal dental enamel morphology
An abnormality of the dental enamel.
Identifier: HP:0000682
Synonyms: Abnormal tooth enamel; Abnormality of dental enamel; Enamel abnormalities; Enamel abnormality
Parent terms: is a Abnormality of dental structure; is a Abnormal odontoid tissue morphology
Child terms with annotated genes: Grayish enamel (2); Amelogenesis imperfecta (34); Enamel hypomineralization (10); Enamel hypoplasia (110); Dental enamel pits (10); Enamel agenesis (2); Hypomature enamel (2)
